Organism: Homo sapiens
Source: Harmonizome dataset PFOCR Pathway Figure Associations 2024
Set type: pathway
Association: protein-pathway associations extracted from figures in published literature
Measurement: association by literature curation

Genes (7):
ACE GPR37 PSENEN PSEN2 LFNG YKT6 SNCA

Gene list: PMC2694487__F5
Human presenilin 1 and 2 (PSEN1 and PSEN2) subnetworks (Pathway Figure Optical Character Recognition, )
Study: PMC2694487
Link: https://pfocr.wikipathways.org/figures/PMC2694487__F5.html
